Gene set: ileocecum
Species: Homo sapiens
Database: Harmonizome dataset TISSUES Experimental Tissue Protein Expression Evidence Scores
Description: The ileum and cecum considered as one organ. (BRENDA Tissue and Enzyme Source Ontology, BTO_0002273)
Set type: tissue
Association: protein-tissue associations by integrating evidence from experimental studies
Measurement: association by data aggregation

Genes (641):
IGKV1-5 NPM1 HSPA8 PTMAP7 NPR3 TMSB4XP4 FUS H1-4 COL1A1 RPL4 RPL37 RPL41 RPS2 EEF1A1 RPS9 JUNB HLA-DRA MT-ATP8 LCP1 IGHA1 UBC UBB C3 ACTB DDX17
RPL13A TMSB4X RPL18 RPL13 RPL10 CST3 GPA33 CCL21 CD74 TOMM20 TAGLN IFITM2 B2M HLA-B JCHAIN RPS16 NUCLEOLIN EEF2 RPS11 RPS5 RAMAC NOXO1 SON PIGR SF3B3
IFITM3 PDIA3 SRSF5 ATP6V0E1 FRMD8 IER2 ARHGDIA ARHGDIB PDZD9 NF1 AKAP1 KRT20 SRP14 C17orf58 CAPNS1 SLC25A3 NHP2 KPNB1 CD163 MUC2 SRSF6 LCE1D LDHA RAD23A TRAP1
SEPTIN1 SEPTIN2 PTMS CD6 SARAF CD5 CSRP1 SRMS ARHGEF1 LDHB COX4I1 TMEM176B GCDH CLU CHAMP1 ACTG1 ACTG2 ZNF207 RPS15A CUTA IFITM1 LAPTM5 CFL1 INHBB PHB2
SLC35B2 ARRDC3 TPM4 TPM3 TPM2 TPM1 PNRC2 GAPDH EIF4G2 RPL38 RPL39 RPL36 RPL34 RPL35 EVL RPL32 RPL30 HIF1A CA13 SERPINF1 S100A9 S100A8 EIF1 S100A4 S100A6
PMS2P1 LUM IFI6 RPS3A KIF23 NAMPTP1 PFDN5 HMGN2 PLP2 MDM2 CD63 CD68 ATF4 GPI BHLHE40 CNN1 CNN2 SH3BGRL3 OLFM4 APEX1 HEXIM1 TNC MSN PNISR LILRB5
KSR1 CDC42 VEZF1 RPLP2 RPLP1 RPLP0 NUP210L HLA-DPB1 RPL27A RPL23A BSG TSC22D3 PPP1R8 CXCL8 NDUFA8 H2BC14 H2BC12 SDCBP SCAF8 RBM3 COA3 ALYREF TGFBI CORO1A YWHAZ
TOB1 CCL2 NFKBIA TAF10 CCN1 C1QC LY6E SERPINA1 THBS1 DSTN FCMR HSP90AA1 HSPA5 HSPA9 HNRNPDL FOXC1 RPS4X VASP SLC25A6 SLC25A5 RPS27A CCND2 PPP1CA NUCB1 ARPC3
ARPC2 ARPC5 H2AC21 SFPQ WBP11 PRG1 LTB LTF IQGAP1 TUBA4A PCCB ATP6V1G2 AIMP2 MYC USP48 RPS7 SRGN DUSP6 DUSP1 ACTA2 SPCS2 LDB1 LIN9 TPT1 MYH9
APLP2 PRRC2C C1GALT1 TYROBP GPX3 EIF4B RPL10A MYO5B AKNA SF3B1 RPS6 ALDOA RPS3 RPS8 RPSA TAPBP RPL29 RPL28 RPL24 RPL27 RPL26 RPL21 RPL23 COL3A1 APOBEC3C
CEACAM5 CREBBP STAT3 SPAG7 UCP2 VIP COX6B1 RAB11B MRFAP1 PARK7 VIM AP2M1 MAF CSDE1 ARF3 ARF1 ARF6 CD48 CD44 ARGLU1 CKB ARHGAP4 EIF4A2 EIF4A1 HBA2
AHNAK RPL36A NDUFS7 RBBP4 TENT4A NAMPT COX7C GNAI2 RPS13 RPS12 RPS17 RPS15 RPS14 RPS19 RPS18 PTPRC CD79A TMSB4XP8 FAU HNRNPA2B1 PCBP2 PCBP1 TRIR LSP1 SPARCL1
CNOT1 STK24 LENG8 PSME1 TAGLN2 PABPC1 POLD1 SERBP1 SAA1 MON1A A2M SF3A1 HSP90AB1 PTP4A2 PA2G4 POLR2E POLR2A ZIC3 MIR1244-1 RPL15 RPL11 RPL19 SAT1 NSF F8A2
PLEKHA7 SYVN1 MYH11 ADAR AP3B2 MAP7 CCL19 RAB5C COX6C OGT HCLS1 RPS26 RPS27 RPS24 RPS25 RPS23 RPS20 RPS21 RPS28 RPS29 TMBIM6 WDR1 COX6A1 SOD2 DSC2
HLA-DQA2 XBP1 TRAPPC1 MUC4 COPS5 UGDH DYNLL1 EGR1 DNASE1L1 COL1A2 COL6A2 NSA2 DDX24 CAPZA1 RPL37A FOS MS4A1 SNX32 KRTCAP2 MAB21L2 RPL6 RPL5 RPL3 RPL7 ITM2B
KLF2 PTPRCAP VPS52 EDF1 ECH1 CDHR5 NOP53 HSPA1A PTGIR LAPTM4A CXCR4 MAT2A RPL9 RPL8 SSR2 SSR4 PGK1 OXA1L OS9 HNRNPK HNRNPM HNRNPC HNRNPD CD52 CD53
CD59 SERINC3 TPSB2 OAZ1 EEF1G EEF1D RACK1 MKNK2 ITGA5 MGP TIMP1 C4B FTL PLA2G2A BACC1 REG1A HLA-G ACTN1 ACTN4 TRMT112 SLA KCTD12 TUBA1C TUBA1B TUBA1A
CALR GBX2 DENND2D CFD VMP1 CALM2 CALM1 RPL36AL PECR NPC2 FCER1G BTG1 PSMB4 SELENOF RPL12 ENO1 MCL1 RPL17P9 RPL18A PCNP DCN TLE5 CD247 LYZ SYNGR2
RPL7A TSPYL1 CDH17 CNBP AGAP4 YWHAE RPSA2 PPIB PPIA NAA50 TG SRSF11 ITGB1 HNRNPL GOLGB1 GLUL UBA1 RGS1 RGS2 CD27 IFI30 CD24 H1-5 YBX1 UBA52
HNRNPA0 HNRNPA1 TPI1 CTSH CTSB CTSC CTSD CTSZ CTSS GADD45B FTH1 CD81 NXF1 RPL35A PFN1 IL32 CALD1 RAB7A HNRNPH1 ZFP36 TMEM87A EIF4EBP2 SPARC CIRBP PRDX1
CD37 CSNK2B CEBPD FXYD5 ANXA5 ANXA1 ARL6IP5 ARL6IP1 PRKAR1A BTF3 NNMT SLC34A2 CCNI GSTP1 PSG11 CAPZB HMGB1 EIF3H EIF3L EIF3M EIF3E INPP5D RBM8A RHOC RHOA
NR2F1 RAC1 LGALS3 LGALS1 LGALS4 CAP1 ZFP36L1 ZFP36L2 IL6ST HSP90B1 LIMD2 HLA-DRB4 FN1 GNAS SLC44A2 C1S C1R ACTR3 RAC2 HLA-DPA1 RBFOX2 TLN1 RPL31 COTL1 NR4A1
RBM39 P4HB GABARAP IGLC1 TNFSF4 MYL6 MYL9 MYLK ATP5MC2 SPN GRN ATP1A1 ACTR2 EIF3C S100A11 BRD2 VIL1 SRRM2 H3-3B H3-3A FDCSP ATP5F1A CITED2 LMNA MARCKS
APOD APOE LGALS3BP ACADVL MRPS22 DES ATP5ME PAGR1 CLIC1 S100A10 DQX1 UBL5 FLNA PRKCSH MT2A TUBB UBE2L3 NOL4L ZC3H18 PSAP PNN IGFBP7 IGFBP4 IGFBP5 PMS2P5
TXNIP ME2 ATP5F1B ATP5F1D ANKRD36 DDX5 HLA-C HLA-E ATP5MF SF1 NAE1 MMP2 JUN WARS1 PURA FGF17 DAZAP2 PKM H3-4 MMUT ATP6V0C PTGDS CSF3R KRT10 KRT19
CMTM2 CYBA ARHGAP45 FCN1 HSPB1 FOSB ARFGEF2 KARS1 PRPF8 TMSB10 TRIM28 MYL12B MYL12A NAP1L1 CANX LAMP1
